LUC7L3
Homo sapiens, miEAA, miRTarBase mature

microRNAs (26):
- hsa-miR-125b-5p
- hsa-miR-1265
- hsa-miR-155-5p
- hsa-miR-15a-5p
- hsa-miR-15b-5p
- hsa-miR-16-5p
- hsa-miR-195-5p
- hsa-miR-3150b-3p
- hsa-miR-3605-5p
- hsa-miR-424-5p
- hsa-miR-431-5p
- hsa-miR-4422
- hsa-miR-4468
- hsa-miR-4784
- hsa-miR-484
- hsa-miR-497-5p
- hsa-miR-526b-5p
- hsa-miR-6778-3p
- hsa-miR-6791-3p
- hsa-miR-6829-3p
- hsa-miR-6835-3p
- hsa-miR-6836-3p
- hsa-miR-6838-5p
- hsa-miR-6847-5p
- hsa-miR-9-3p
- hsa-miR-92b-3p
